# small-subunit processome

Organism: Dictyostelium discoideum
Source: Gene Ontology annotations
Aspect: cellular component
Evidence codes: IBA biological aspect of ancestor; IEA electronic annotation; ISS sequence or structural similarity

A large ribonucleoprotein complex that is an early preribosomal complex. In S. cerevisiae, it has a size of 80S and consists of the 35S pre-rRNA, early-associating ribosomal proteins most of which are part of the small ribosomal subunit, the U3 snoRNA and associated proteins.

Genes annotated directly (5):
- fcf1 (FCF1 family protein): part of, IEA; ISS; IBA
- imp4 (U3 small nucleolar ribonucleoprotein protein): part of, IBA; IEA
- nol5a (NOP5 family protein): part of, IEA; ISS; IBA
- utp13 (U3 small nucleolar ribonucleoprotein): part of, IEA
- wdr75 (U3 small nucleolar ribonucleoprotein): part of, IEA

Genes annotated directly: part of, IEA; IBA (6):
utp23, nop14, DDB_G0268098, wdr36, utp14, utp11

Genes annotated directly: part of, ISS; IBA (8):
DDB_G0280805, DDB_G0285875, fbl, mpp10, nat10, pwp2, rcl1, rps13

Genes annotated directly: part of, IBA (20):
- emg1 (hypothetical protein)
- sas10 (U3 small nucleolar ribonucleoprotein)
- nhp2l1 (U4/U6 small nuclear ribonucleoprotein)
- utp18 (U3 small nucleolar ribonucleoprotein)
- wdr46 (BING4 C-terminal domain-containing protein)
- rps7 (40S ribosomal protein S7)
- DDB_G0293412 (hypothetical protein)
- nol10 (NUC153 domain-containing protein)
- utp6 (U3 small nucleolar ribonucleoprotein)
- DDB_G0276815 (hypothetical protein)
- DDB_G0270496 (TRAUB family protein)
- nol6 (Nrap family protein)
- utp20 (DRIM domain-containing protein)
- DDB_G0289235 (hypothetical protein)
- DDB_G0290181 (HAT repeat-containing protein)
- imp3 (U3 small nucleolar ribonucleoprotein protein)
- bms1l (BMS1-like ribosome biogenesis protein)
- wdr3 (U3 small nucleolar ribonucleoprotein)
- DDB_G0275403 (hypothetical protein)
- DDB_G0279755 (OB fold-containing protein, nucleic acid binding)

Genes annotated directly: part of, ISS (6):
- rps6 (40S ribosomal protein S6)
- rps5 (40S ribosomal protein S5)
- dimt1l (dimethyladenosine transferase)
- pno1 (RNA-binding protein PNO1)
- rps14 (40S ribosomal protein S14)
- rps9 (40S ribosomal protein S9)

Identifier: GO:0032040
Synonyms: small subunit processome; SSU processome
Parent terms: is a preribosome; is a nuclear protein-containing complex; part of nucleolus
